# sulfur dioxygenase activity

Organism: Macaca mulatta
Source: Gene Ontology annotations
Aspect: molecular function
Evidence codes: IBA biological aspect of ancestor; IEA electronic annotation

Catalysis of the reaction: S-sulfanylglutathione + O2 + H2O = sulfite + glutathione + 2 H+.

Genes annotated directly (1):
- ETHE1 (ETHE1 persulfide dioxygenase): enables, IBA; IEA

Identifier: GO:0050313
Synonyms: sulphur dioxygenase activity
Parent terms: is a oxidoreductase activity, acting on single donors with incorporation of molecular oxygen, incorporation of two atoms of oxygen
